Organism: Homo sapiens
Source: Alliance of Genome Resources disease annotations
Evidence codes: IAGP association of genotype and phenotype; IDA direct assay; IEA electronic annotation; IEP expression pattern

Associated genes (24):
- MARCO (macrophage receptor with collagenous structure): implicated via orthology, IEA based on Marco (Rno)
- CTLA4 (cytotoxic T-lymphocyte associated protein 4): marker, IEP PMID:16831302
- TERT (telomerase reverse transcriptase): marker via orthology, IEA based on Tert (Rno)
- IL17F (interleukin 17F): implicated, IAGP PMID:28481151; IAGP PMID:25374205
- IL1RN (interleukin 1 receptor antagonist): implicated, IAGP PMID:11264025 | implicated via orthology, IEA based on Il1rn (Rno)
- ARPC2 (actin related protein 2/3 complex subunit 2): marker via orthology, IEA based on Arpc2 (Rno)
- RTEL1 (regulator of telomere elongation helicase 1): marker via orthology, IEA based on Rtel1 (Rno)
- HNRNPA3 (heterogeneous nuclear ribonucleoprotein A3): marker via orthology, IEA based on Hnrnpa3 (Rno)
- TNF (tumor necrosis factor): implicated, IAGP PMID:11264025 | marker via orthology, IEA based on Tnf (Rno)
- CSF2 (colony stimulating factor 2): marker via orthology, IEA based on Csf2 (Rno)
- CD36 (CD36 molecule (CD36 blood group)): implicated via orthology, IEA based on Cd36 (Rno)
- ELN (elastin): marker via orthology, IEA based on Eln (Rno)
- KIF3A (kinesin family member 3A): marker via orthology, IEA based on Kif3a (Rno) | marker, IEP PMID:32042332
- CHIA (chitinase acidic): marker via orthology, IEA based on Chia (Rno)
- MMP13 (matrix metallopeptidase 13): marker via orthology, IEA based on Mmp13 (Rno)
- C3 (complement C3): implicated, IAGP PMID:12096683
- HMOX1 (heme oxygenase 1): marker, IEP PMID:16858012
- EGR1 (early growth response 1): marker via orthology, IEA based on Egr1 (Rno)
- CHIT1 (chitinase 1): implicated, IDA PMID:37733997
- ARG1 (arginase 1): marker via orthology, IEA based on Arg1 (Rno)
- PRKCB (protein kinase C beta): implicated via orthology, IEA based on Prkcb (Rno)
- IFT88 (intraflagellar transport 88): marker via orthology, IEA based on Ift88 (Rno)
- HLA-DQB1 (major histocompatibility complex, class II, DQ beta 1): implicated, IAGP PMID:11776400
- CCL7 (C-C motif chemokine ligand 7): marker via orthology, IEA based on Ccl7 (Rno)

Shown not to apply (1):
- IL17F : not implicated, IAGP PMID:25374205

Disease: silicosis
A pneumoconiosis that is an inflammation and scarring of the upper lobes of the lungs causing nodular lesions resulting from inhalation of silica, quartz or slate particles.
Identifier: DOID:10325
Synonyms: pneumoconiosis due to silicates; silica pneumoconiosis; silicoses; silicotic fibrosis of lung
Parent terms: is a pneumoconiosis
